cwp
Homo sapiens, Harmonizome dataset GeneRIF Biological Term Annotations

Set type: biological term
Association: gene-biological term associations from literature-supported statements describing functions of genes
Measurement: association by literature curation

Genes (7):
- HSPA1B (heat shock protein family A (Hsp70) member 1B)
- IGF1 (insulin like growth factor 1)
- IGFBP3 (insulin like growth factor binding protein 3)
- IL4 (interleukin 4)
- NLRP3 (NLR family pyrin domain containing 3)
- SFTPA1 (surfactant protein A1)
- TNF (tumor necrosis factor)
